GO term: histone H1K26me1 reader activity
Species: Sus scrofa
Database: Gene Ontology annotations
Description: A histone reader that recognizes a histone H1 monomethylated at lysine 26.
Identifier: GO:0160267
Parent terms: is a histone H1 reader activity
Aspect: molecular function
Evidence codes: IEA electronic annotation

Genes annotated directly (1):
- CBX1 (chromobox 1): enables, IEA
